GO term: negative regulation of CD40 signaling pathway
Species: Rattus norvegicus
Database: Gene Ontology annotations
Description: Any process that stops, prevents or reduces the frequency, rate or extent of signaling via the CD40 signaling pathway.
Identifier: GO:2000349
Synonyms: negative regulation of CD40 signalling pathway
Parent terms: is a negative regulation of signal transduction; is a regulation of CD40 signaling pathway
Regulates: negatively regulates CD40 signaling pathway
Aspect: biological process
Evidence codes: IEA electronic annotation; ISO sequence orthology

Genes annotated directly (2):
- Slamf1 (signaling lymphocytic activation molecule family member 1): involved in, IEA; ISO
- Tnfaip3 (TNF alpha induced protein 3): involved in, IEA; ISO
